# regulation of cell cycle phase transition

Organism: Mus musculus
Source: miEAA, miRPathDB GO Biological process mature

microRNAs (4):
- mmu-miR-206-3p
- mmu-miR-3078-5p
- mmu-miR-222-3p
- mmu-miR-1a-3p
